Organism: Rattus norvegicus
Source: Gene Ontology annotations
Aspect: biological process
Evidence codes: IMP mutant phenotype; ISO sequence orthology; ISS sequence or structural similarity

Genes annotated directly (5):
- Cdh1 (cadherin 1): acts upstream of or within, ISO
- Ctnnb1 (catenin beta 1): involved in, ISS; ISO
- Kcnab2 (potassium voltage-gated channel subfamily A regulatory beta subunit 2): involved in, IMP PMID:21357749
- Rab11b (RAB11B, member RAS oncogene family): involved in, ISS; ISO
- Tor1a (torsin family 1, member A): acts upstream of positive effect, ISS; ISO

Genes annotated directly: involved in, ISO (4):
Abca2, Hfe, Egf, Rab11fip5

Further genes annotated to more specific terms (36):
- Abca12 (ATP binding cassette subfamily A member 12)
- Abca7 (ATP binding cassette subfamily A member 7)
- Actn2 (actinin alpha 2)
- Agap2 (ArfGAP with GTPase domain, ankyrin repeat and PH domain 2)
- Akt1 (AKT serine/threonine kinase 1)
- Arf6 (ARF GTPase 6)
- Astn2 (astrotactin 2)
- Cachd1 (cache domain containing 1)
- Cd247 (Cd247 molecule)
- Commd1 (copper metabolism domain containing 1)
- Ephb2 (Eph receptor B2)
- Erbb4 (erb-b2 receptor tyrosine kinase 4)
- Fcer1g (Fc epsilon receptor Ig)
- Gopc (golgi associated PDZ and coiled-coil motif containing)
- Gpd1l (glycerol-3-phosphate dehydrogenase 1 like)
- Gpm6b (glycoprotein m6b)
- Hnrnpk (heterogeneous nuclear ribonucleoprotein K)
- Hsp90ab1 (heat shock protein 90 alpha family class B member 1)
- Leprot (leptin receptor overlapping transcript)
- Lrig2 (leucine-rich repeats and immunoglobulin-like domains 2)
- Map1a (microtubule-associated protein 1A)
- Nedd4l (NEDD4 like E3 ubiquitin protein ligase)
- Picalm (phosphatidylinositol binding clathrin assembly protein)
- Plk2 (polo-like kinase 2)
- Rangrf (RAN guanine nucleotide release factor)
- Ric3 (RIC3 acetylcholine receptor chaperone)
- Snx33 (sorting nexin 33)
- Stx3 (syntaxin 3)
- Stx4 (syntaxin 4)
- Synj2bp (synaptojanin 2 binding protein)
- Tax1bp3 (Tax1 binding protein 3)
- Tm2d3 (TM2 domain containing 3)
- Tmem35a (transmembrane protein 35A)
- Tnf (tumor necrosis factor)
- Tyrobp (transmembrane immune signaling adaptor Tyrobp)
- Washc1 (WASH complex subunit 1)

GO term: regulation of protein localization to cell surface
Any process that modulates the frequency, rate or extent of protein localization to the cell surface.
Identifier: GO:2000008
Synonyms: regulation of protein localisation at cell surface; regulation of protein localization at cell surface
Parent terms: is a regulation of protein localization
Regulates: regulates protein localization to cell surface
Child terms with annotated genes: negative regulation of protein localization to cell surface (12); positive regulation of protein localization to cell surface (26)
